polarized epithelial cell differentiation
Homo sapiens, Gene Ontology annotations

The process in which a relatively unspecialized cell acquires specialized features of a polarized epithelial cell. The polarized epithelial cell can be any of the cells within an epithelium where the epithelial sheet is oriented with respect to the planar axis.

Identifier: GO:0030859
Parent terms: is a epithelial cell differentiation; part of morphogenesis of a polarized epithelium
Child terms with annotated genes: establishment of epithelial cell apical/basal polarity (9)
Aspect: biological process
Evidence codes: IC inferred by curator; IMP mutant phenotype; ISS sequence or structural similarity

Genes annotated directly (4):
- RAB10 (RAB10, member RAS oncogene family): involved in, ISS
- SCRIB (scribble planar cell polarity protein): involved in, IMP PMID:27380321
- YAP1 (Yes1 associated transcriptional regulator): involved in, IC PMID:27380321
- ZDHHC7 (zDHHC palmitoyltransferase 7): involved in, IMP PMID:27380321

Further genes annotated to more specific terms (9):
RHOA, SH3BP1, CDC42, MSN, SYNE4, MYO9A, NHERF1, OPHN1, CAMSAP3
